Organism: Rattus norvegicus
Source: miEAA, GO Annotations indirect mature

microRNAs (4):
rno-miR-7b rno-miR-18a-5p rno-miR-132-3p rno-miR-7a-5p

microRNA set: regulation of DNA methylation (GO:0044030)
